microRNA: gga-miR-1731-3p
Species: Gallus gallus
Database: miRDB v6.0
Method: targets predicted by MirTarget, scored from 50 to 100; a score above 80 is most likely real

Predicted targets, score 80 to 90 (75):
ABCE1, ADAM10, ANLN, ANP32A, ARB2A, ARHGEF3, ARL15, ASAP1, BCAT1, BET1, BICD2, BIRC6, BMPR2, BRPF3, C2orf42, CCDC149, CPEB2, CREB1, DLG1, E2F5, EML5, FAM53A, FAM60A, FGD6, FRZB,
GDAP1L1, GPR22, JMJD1C, KATNBL1, KERA, KIAA1217, LEF1, LGR4, LHX2, LRCH2, LRIG1, LYRM1, MAP1B, MEF2D, MPP7, MTRR, NAGPA, NAV2, NRAS, P2RX5, PCSK1, PGR, PHF6, PNRC2, PPM1L,
PPP1R14D, PPP1R2, PRKD1, PRSS12, PUM3, PURG, RAB21, RAB38, RRAS, SERPINB12, SLC12A2, SLC35E3, SOGA1, SRP9, SS18L1, SURF4, TMEM163, TNFAIP3, TRIM67, TRMT13, UHRF1, USE1, VAMP4, VSNL1, XKR6

Predicted targets, score 90 to 100 (32):
AFF4, ARID2, ARID4A, ARNT2, BNC2, CAPN5, CASP2, FAM76A, FNDC3B, FOXN2, FOXN3, JADE2, JAZF1, KLHL26, LOC101752065, MGAT4A, NAA16, NAV3, OXSR1, PGBD5, PHC1, RELN, RPRD1A, RTF1, SCN1A,
STRN3, TAOK1, TM9SF3, UBP1, USP24, VPS8, XRN1

Transcript models since retired from RefSeq, score 80 or more (60):
XM_004943322, XM_015294063, XM_015294807, XM_015281895, XM_015278687, XM_015280944, XM_004943321, XM_015301814, XM_015277566, XM_015277165, XM_015278844, XM_015287741, XM_015287743, XM_015288662, XM_015282673, XM_015288661, XM_015292041, XM_015289788, XM_015278728, XM_015291613, XM_015278895, XM_001234425, XM_015277715, XM_015287341, XM_015288673,
XM_004948479, XM_004944560, XM_015291612, XM_015291610, XM_004941321, XM_004936438, XM_015287356, XM_015278073, XM_015291390, XM_015278775, XM_015289726, XM_015275690, XM_015282196, XM_015299459, XM_003641852, XM_015277567, XM_015280203, XM_015280945, XM_015289737, XM_015294806, XM_015280098, XM_015287740, XM_015289410, XM_015290337, XM_015294810,
XM_015299264, XM_004937551, XM_004943320, XM_015292427, XM_015291661, XM_015287742, XM_015298332, XM_004937554, XM_015291611, XM_015294809
